# LK2

Organism: Homo sapiens
Source: Harmonizome dataset DepMap CRISPR Gene Dependency
Set type: cell line
Association: gene-cell line associations by sensitivity of cell line to gene knockdown
Measurement: relative cell proliferation

Lung Squamous Cell Carcinoma cell line (Cancer Dependency Map)

Genes (298):
GNAI1, POU3F2, LEF1, FOXP1, KLF4, ZNF710, MAPKAPK2, ACVR1, HTRA4, TRPS1, OR13C8, MAP2K6, PIGZ, RNF157, GOT1L1, KIF13B, OGFOD1, GADD45A, BTNL3, NMNAT2, CENPQ, MSH2, ANKRD33B, POMGNT1, SEPTIN10,
RHD, TAGLN2, USP22, TMSB4X, PGPEP1L, PAPSS1, MAFG, BMP8A, HRH2, SEC31A, PIM1, DNAH5, UNK, MCTS1, UBALD2, STAR, TBC1D5, CCDC127, TACC1, OR1J1, SOX2, ZNF706, SLC9A3, CLDN22, SUOX,
PCDHB6, PLK3, DLX5, MZT2B, B4GALT7, FBP2, KRTAP10-10, MAP3K4, CENPO, RAB43, IL40, C17orf75, NFE2L2, GMNC, RHBDL3, MAPKAPK5, EMILIN1, EPB41L5, NEK8, CD164, RALA, OR5P3, CRMP1, SMTNL2, TMEM239,
COQ3, BMPR1A, OR5B3, GPAT4, VIPAS39, SSH2, MT1A, TMA7, IGFN1, FGFR1, TAF4, ADGRA2, EIF4EBP1, RTN4IP1, CNTROB, DSTN, DHRS13, PIM3, OR4K13, WDR59, CTNNB1, NUDT3, DLX6, STKLD1, AP1G1,
DLL4, SELENOI, TAF11, SLITRK5, SLC37A1, GAGE12H, MSGN1, OR5A1, ZNG1A, GOLGA3, PGLS, TAF3, VDAC3, HOXD12, ABCB1, ESRP1, VPS13A, CIB4, HAT1, IGDCC4, TMEM175, GIT1, PM20D1, AK3, TEX44,
AARD, MAST2, TMEM273, KAT2A, DBNL, USP38, FOXM1, GNA11, ROR2, GADD45B, HELZ, HPD, IGF2BP2, USP49, FGFRL1, CEP85L, EPB41L3, A2M, PLA2G4B, SYT2, SOFU1, CORO6, SEPTIN14, H3-3B, SLC6A8,
NDUFS7, CHCHD3, TBX2, SNX18, OR13F1, FGF1, GZMK, EXTL3, BRD3, OR6B3, BRD1, OR2C1, ZFYVE27, TSPAN33, ANKRD52, LRIG1, CASZ1, PRADC1, TERT, NSG1, MORN3, CHST11, LRRC43, SHLD2, ABHD17A,
MPHOSPH9, SLCO5A1, EDC4, SSC5D, DMRTB1, LARP1, TTBK2, EXOC3L4, PTP4A1, SIVA1, IDNK, SDC1, TMEM44, MIMS1, OLFML2B, TEKT5, IQCF3, ATXN7, ARHGAP21, TLCD3A, SYNCRIP, ADD1, ASS1, MYB, SPIC,
AZGP1, MAFK, CCNJ, CDIN1, MAD1L1, OR51D1, CTAGE9, OR1G1, TADA2B, CISD1, LOXL3, DHX35, PARL, ALS2CL, MYBPH, OR11H6, NDUFA3, COQ5, FASTKD4, QRFPR, AHCYL2, R3HDM4, MBTD1, PSAT1, IRS2,
DET1, FBXO42, RAB11FIP4, SMAD4, MPV17L, OR52J3, PSPC1, OR8H3, SFR1, PRIMA1, CBFB, HK3, RILPL1, RARB, ZNF417, TMX1, HPGDS, TEDC1, BMF, VMA21, EHD1, SWSAP1, CPA1, MAP10, GOLT1B,
CES5A, SELENOM, RIMBP3, PRSS3, ZNF532, MARK4, PTPRU, OVOL2, REXO2, TEDC2, HLA-A, NOS1, FAM241A, RHOF, ATP5PF, PDP1, MAP3K6, GLMN, CENPF, RAB3D, RSPH9, SIPA1L3, IGF1R, CAMKK2, OR8B12,
HVCN1, RAB25, NDUFB5, OXR1, AMIGO3, PLEKHG4B, NDUFAF6, LAGE3, CIMIP2C, EFHC1, NDUFC1, NDUFAF7, P2RX4, KIAA2013, TMEM11, STXBP1, ELOVL6, CMC1, LIG3, PGAP6, H4C16, FBXW8, PCDHB5

Link: https://depmap.org/portal/cell_line/ACH-000769
